microRNA set: MGC27345
Species: Homo sapiens
Database: miEAA, miRTarBase mature

microRNAs (1):
- hsa-miR-1-3p
